microRNA set: ANAPC5
Species: Homo sapiens
Database: miEAA, NPInter mature

microRNAs (10):
hsa-miR-1227-3p hsa-miR-4280 hsa-miR-26b-3p hsa-miR-4328 hsa-miR-4327 hsa-miR-93-3p hsa-miR-223-3p hsa-miR-1539 hsa-miR-7-2-3p hsa-miR-1228-3p
